s100p
Homo sapiens, Harmonizome dataset GeneRIF Biological Term Annotations

S100 calcium binding protein P. The protein encoded by this gene is a member of the S100 family of proteins containing 2 EF-hand calcium-binding motifs. S100 proteins are localized in the cytoplasm and/or nucleus of a wide range of cells, and involved in the regulation of a number of cellular processes such as cell cycle progression and differentiation. S100 genes include at least 13 members which are located as a cluster on chromosome 1q21; however, this gene is located at 4p16. This protein, in addition to binding Ca2+, also binds Zn2+ and Mg2+. This protein may play a role in the etiology of prostate cancer. [provided by RefSeq, Jul 2008] (NCBI Entrez Gene Database, 6286)

Set type: biological term
Association: gene-biological term associations from literature-supported statements describing functions of genes
Measurement: association by literature curation

Genes (35):
- AGER (advanced glycosylation end-product specific receptor)
- AGR2 (anterior gradient 2, protein disulphide isomerase family member)
- ARHGDIA (Rho GDP dissociation inhibitor alpha)
- ATF4 (activating transcription factor 4)
- BCL2 (BCL2 apoptosis regulator)
- CA8 (carbonic anhydrase 8 (inactive))
- CCND1 (cyclin D1)
- CDK2 (cyclin dependent kinase 2)
- CSPG4 (chondroitin sulfate proteoglycan 4)
- CSRP1 (cysteine and glycine rich protein 1)
- CTNNB1 (catenin beta 1)
- CTSD (cathepsin D)
- FKBP8 (FKBP prolyl isomerase 8)
- GATA3 (GATA binding protein 3)
- IGF2BP3 (insulin like growth factor 2 mRNA binding protein 3)
- IQGAP1 (IQ motif containing GTPase activating protein 1)
- MAP3K5 (mitogen-activated protein kinase kinase kinase 5)
- MIR155 (microRNA 155)
- MSLN (mesothelin)
- PORCN (porcupine O-acyltransferase)
- PPP5C (protein phosphatase 5 catalytic subunit)
- S100A1 (S100 calcium binding protein A1)
- S100A2 (S100 calcium binding protein A2)
- S100A4 (S100 calcium binding protein A4)
- S100A6 (S100 calcium binding protein A6)
- S100B (S100 calcium binding protein B)
- S100P (S100 calcium binding protein P)
- S100PBP (S100P binding protein)
- STUB1 (STIP1 homology and U-box containing protein 1)
- TP63 (tumor protein p63)
- TUBB (tubulin beta class I)
- TXN2 (thioredoxin 2)
- VHL (von Hippel-Lindau tumor suppressor)
- WNT5A (Wnt family member 5A)
- XIAP (X-linked inhibitor of apoptosis)
